Organism: Homo sapiens
Source: ChEA3 tissue library, retina
Content: genes co-expressed with the factor in samples of this tissue

Co-expressed genes (299):
FGB SI FGG AFP FABP1 ISX APOA4 UGT2A3 CLCA1 DNAJB3P GPC3 AC009286.1 CRIP1P1 OLFM4 APOBEC1 UGT2B17 EPS8L3 BCRP9 TM4SF5 GUCA2A TPRX1P1 AGR3 RNF186 ADAMDEC1 RP11-478B11.2
FGA APOA1 MEP1A INS MUC13 HOXC4 OTC CLRN3 DMBT1 TSPAN8 DRC1 KCNK16 CCKAR URAD RP4-801G22.2 EGR2 APOC3 VN1R10P GCG ISOC1 ALDOB EPCAM RBP2 FOXA2 VTA1P1
SRMP1 BTNL3 BNIP3P19 RP11-341D18.6 PCDHB2 HOXB1 AC073135.7 SEPTIN14P13 SEPTIN14P3 SEPT14P9 HMGB3P13 C3orf85 CDH17 HOXB8 TFF3 NIFKP8 TKTL1 DKK2 RP11-642E20.3 AC010525.5 DYNLT5 PCDHA6 AC005033.6 CCKBR CFAP126
B3GAT2 SERPINA4 AGR2 PHGR1 IFNA10 ARHGAP42P1 TRBV22OR9-2 SULT1E1 AC005777.3 RP11-622J9.1 PDE6H RP11-366M4.19 NAT2 CCDC140 RP11-1259L22.2 C7 AC000041.8 MTTP VWA3A AC006994.3 CTD-2005D20.1 UCMA RP11-648M2.1 EGFLAM RAD1P2
PRR15L CYP26B1 IQCF4P CLDN6 KCNH6 OR8G5 OR10Q1 LL22NC03-24A12.9 EGR1 OR11N1P GC CFAP52 GNAI3 RNFT1P3 GFY IFT57 GNGT2 KB-1125A3.13 GPR50 AC009336.19 OR8G3 BRD9P1 SIGLEC12 CTD-2564P9.3 RP11-598D12.2
C7orf33 AC008746.10 WNT1 KRTAP5-5 TAFA4 RP11-569D9.5 OLIG3 U66059.29 STAT4 RP11-834C11.12 RP11-407N17.3 RP11-83M16.4 DUTP3 MT-ATP8 PCDHGB6 AMBN AC012497.2 MT-ND4L PPP1R17 DHRS7 RP11-350D17.3 KRTAP4-1 HOXD1 PCDHB16 SCG3
AIM2 ZNF702P RP4-595K12.2 RD3 SCP2D1 AC114812.5 OLIG1 RP11-655M14.14 IGLJ5 LL22NC03-24A12.8 FOXG1 RP1-154J13.2 RPL34P22 RABL3 CTD-2579N5.4 PNLIPRP2 OR8A3P RPGR OR5BQ1P CNGA3 RP11-580J4.1 PKIB TRIM10 MT-ND2 WASF3
HAUS8P1 RP11-302F12.1 RP11-1223D19.2 GDPD1 TRBVA MAOA ENPP7P7 CDHR1 PCDHA12 PLAAT1 DLK1 FGF4 CYP26A1 MREG RGPD2 XXBAC-BPG34I8.3 AC078899.4 RPL39P25 AGTR2 GREM2 RP11-1099M24.7 MTND3P23 PROK1 IHH XRCC4
PRKCG ARID3B BMS1P13 RP11-524L6.4 PI15 KRTAP3-2 RP11-325K19.6 RP11-536C10.12 RP11-540B6.3 AL109927.1 CH17-260O16.1 TRBV2 RP11-560I19.2 ELAPOR2 JAM2 PPP2R5E ARHGAP42 HOXA5 SLC26A3 RP11-43A1.1 RPL18P11 LMAN1L SEMG1 ASH2LP1 FOXA3
RP11-273P3.1 RP11-400G3.5 TRAV2 TM4SF20 UVRAG PRKAR2B IFNL2 HES2 NDRG3 RNF212 LRRC34P1 SYNDIG1 CERKL AC114973.1 ODAD4 SLC8A2 ANO1 RBP4 FAM234B COL3A1 NEUROD6 DEFB104A TRIM40 VXN RNF11
RSPH4A PSIP1 ATP5PBP2 RP1-232L22__B.1 RP13-362E11.3 HOXA4 ARB2A MCL1 TRGV2 SKA2 RP11-561C5.1 UBE2J1 HOXB9 KCNG4 OPRD1 POU3F4 AP000860.2 RYBP NFKBIZ SVOP PSKH2 PPP1R1AP2 ARMH3 BMS1P9 CLMN
RBBP8NL RCBTB1 RP3-481A17.1 CHODL NLK LMAN1 CYP2C19 SLC38A5 LY6L CREB3L3 LLNLF-187D8.1 CELA3A RP11-379K17.5 TNXA RCVRN MRGPRE MROH4P CITED1 CH17-140K24.5 LGALS4 RP11-34P13.16 MCC RCAN3 ARHGEF25

Transcription factor: GSX1 (GS homeobox 1)
